GO term: cloacal septation
Species: Mus musculus
Database: Gene Ontology annotations
Description: The separation of the single opening of the digestive, urinary, and reproductive tracts, the cloaca, into multiple isolated openings during development.
Identifier: GO:0060197
Synonyms: cloaca septation
Parent terms: is a tube morphogenesis; part of cloaca development
Aspect: biological process
Evidence codes: IEA electronic annotation; IMP mutant phenotype

Genes annotated directly (2):
- Trp63 (transformation related protein 63): acts upstream of or within, IMP PMID:12368184
- Wnt11 (WNT family member 11): involved in, IEA
